DEAF1 (Homo sapiens): relations recorded in curated interaction databases

DEAF1 interacts with A1BG (BIND) [PMID 15161925]; AIMP2 (IntAct/BioGRID) [PMID 21900206]; ASCC2 (IntAct/BioGRID/HPRD) [PMID 16169070]; BSPRY (IntAct/BioGRID) [PMID 28514442, 33961781]; CDC37 (IntAct/BioGRID) [PMID 21900206]; CDKN1A (IntAct/BioGRID) [PMID 21900206]; CDKN2A (IntAct/BioGRID) [PMID 21988832]; CEP76 (IntAct/BioGRID) [PMID 32296183]; CREB1 (BioGRID) [PMID 23846693]; DDA1 (BioGRID) [PMID 37689310]; DPYS (HPRD) [PMID 10956643]; DPYSL2 (HPRD) [PMID 10956643]; DPYSL3 (HPRD) [PMID 10956643]; DPYSL4 (HPRD) [PMID 10956643]; FES (HPRD) [PMID 12093729]; FHL1 (IntAct/BioGRID) [PMID 21900206]; FHL2 (IntAct/BioGRID) [PMID 32296183, 33961781]; FXR1 (IntAct/BioGRID) [PMID 21653829]; FXR2 (IntAct/BioGRID) [PMID 21653829]; GSK3A (IntAct/BioGRID) [PMID 20368287, 30824926]; GSK3B (IntAct/BioGRID) [PMID 20368287]; H3-3A (BioGRID) [PMID 36089195]; H3-3B (BioGRID) [PMID 36089195]; H4C1 (BioGRID) [PMID 30804502]; H4C11 (BioGRID) [PMID 30804502].
DEAF1 interacts with H4C12 (BioGRID) [PMID 30804502]; H4C13 (BioGRID) [PMID 30804502]; H4C14 (BioGRID) [PMID 30804502]; H4C15 (BioGRID) [PMID 30804502]; H4C16 (BioGRID) [PMID 30804502]; H4C2 (BioGRID) [PMID 30804502]; H4C3 (BioGRID) [PMID 30804502]; H4C4 (BioGRID) [PMID 30804502]; H4C5 (BioGRID) [PMID 30804502]; H4C6 (BioGRID) [PMID 30804502]; H4C8 (BioGRID) [PMID 30804502]; H4C9 (BioGRID) [PMID 30804502]; HRAS (BioGRID) [PMID 21900206]; HSPA5 (HPRD) [PMID 16169070]; INTS1 (IntAct) [PMID 16169070]; IRF3 (BioGRID) [PMID 23846693]; IRF7 (BioGRID) [PMID 23846693]; JTB (HPRD) [PMID 16169070]; KLF16 (IntAct/BioGRID) [PMID 35140242]; KLF8 (IntAct/BioGRID) [PMID 35140242]; KRAS (IntAct) [PMID 21900206]; LMO4 (BioGRID) [PMID 11751867]; LTBR (IntAct) [PMID 20732415]; MECP2 (IntAct) [PMID 29636529]; PELI1 (BioGRID) [PMID 23846693].
DEAF1 interacts with PELI2 (BioGRID) [PMID 21988832]; PIN1 (IntAct/BioGRID) [PMID 21900206]; PPP1CA (IntAct/BioGRID) [PMID 22321011]; PPP1CC (BioGRID) [PMID 23080069]; RAD23B (IntAct/BioGRID) [PMID 21900206]; RIDA (IntAct/BioGRID) [PMID 21988832]; RIGI (BioGRID) [PMID 32513696]; SNCA (IntAct) [PMID 32814053]; SP1 (BioGRID) [PMID 23825960]; SP3 (BioGRID) [PMID 23825960]; SUB1 (BioGRID) [PMID 23825960]; TARDBP (IntAct) [PMID 32814053]; TK1 (IntAct/BioGRID) [PMID 21900206].
DEAF1 is in a complex with XRCC5 (CORUM) [PMID 22442688]; XRCC6 (CORUM) [PMID 22442688].